Gene list: PE(18:3(6Z,9Z,12Z)/20:3(8Z,11Z,14Z))
Species: Homo sapiens
Database: Harmonizome dataset HMDB Metabolites of Enzymes
Link: http://www.hmdb.ca/metabolites/HMDB09134
Set type: metabolite
Association: protein-metabolite associations by manual literature curation
Measurement: association by literature curation

Genes (42):
ABHD4, ATP10A, ATP10B, ATP10D, ATP11A, ATP11B, ATP11C, ATP8A1, ATP8A2, ATP8B1, ATP8B2, ATP8B3, ATP8B4, ATP9A, CEPT1, NAPEPLD, PEBP1, PEBP4, PEMT, PISD, PLA2G10, PLA2G12B, PLA2G1B, PLA2G2D, PLA2G2E,
PLA2G2F, PLA2G3, PLA2G4A, PLA2G4B, PLA2G5, PLA2G6, PLD1, PLD2, PLD3, PLD4, PLSCR1, PLSCR2, PLSCR3, PLSCR4, PLSCR5, PLTP, SELENOI
